myasthenia gravis
Saccharomyces cerevisiae S288C, Alliance of Genome Resources disease annotations

An autoimmune disease of the nervous system that has material basis in antibodies to acetylcholine receptors at the neuromuscular junction, has symptom ptosis, has symptom diplopia, has symptom dysphagia, has symptom dysarthria, has symptom muscle weakness and has symptom shortness of breath.

Identifier: DOID:437
Synonyms: generalized myasthenia gravis
Parent terms: is a autoimmune disease of musculoskeletal system; is a autoimmune disease of peripheral nervous system; is a neuromuscular junction disease
Child terms with annotated genes: congenital myasthenic syndrome 6 (1)
Evidence codes: IEA electronic annotation

Associated genes (2):
- ARC15 (Arc15p): marker via orthology, IEA based on Arpc5 (Rno)
- PTP1 (tyrosine protein phosphatase PTP1): implicated via orthology, IEA based on PTPN22 (Hsa)

Further genes annotated to more specific terms (1):
- CAT2 (carnitine O-acetyltransferase CAT2)
